double-stranded DNA 5'-3' DNA exonuclease activity
Escherichia coli K-12, Gene Ontology annotations

Catalysis of the sequential cleavage of mononucleotides from a free 5' terminus of a double-stranded DNA molecule.

Identifier: GO:0051908
Synonyms: double-stranded DNA 5'-3' exodeoxyribonuclease activity
Parent terms: is a double-stranded DNA exodeoxyribonuclease activity; is a 5'-3' DNA exonuclease activity
Aspect: molecular function
Evidence codes: IDA direct assay; IEA electronic annotation

Genes annotated directly (1):
- recE (exonuclease VIII, ds DNA exonuclease, 5' --> 3' specific): enables, IDA PMID:6309804; IEA
